# pancreas (part 1 of 3)

Organism: Sus scrofa
Source: TISSUES (Jensen lab), experiments channel; confidence from 1 to 5
Aspect: BrendaTissueOBO

A large lobulated gland of vertebrates that secretes digestive enzymes and the hormones insulin and glucagon.

Genes annotated directly (1):
- GLI4 (GLI family zinc finger 4): confidence 1, Array | confidence 0, Array

Genes annotated directly: confidence 1, Array (3525):
EHD1, FZD7, CEACAM16, TRUB1, MAD2L1BP, CILK1, DNAJC3, ACTR10, BCAS3, ANAPC2, KCNIP2, MGP, SERPINE1, TEAD1, EMX2, LAMTOR4, TTC39A, TNS1, PCBP1, LOC100154959, PFAS, ID4, VPS39, TXNIP, IL25,
DERL3, CLC, GADD45G, HHIP, TYSND1, TMEM201, PUS10, SMAD9, NHEJ1, CCL21, MROH6, WNT10B, ARL2, CABLES1, SMARCC1, CASK, PDHA1, SOD3, PRDX1, TXN, ZNF800, CNOT6L, RECQL5, A0A5G2QZE0_PIG, KHNYN,
LOC100739719, PIK3C2A, SLC16A10, EEFSEC, HAMP, STAT5B, GART, NCEH1, ATF5, DNAJA2, GOLGA3, OR6P1, YPEL5, RAB11FIP2, VWA2, SRSF9, LOC100152475, HPS3, NAB2, JMJD1C, RHOH, CYFIP2, UFD1, COPS3, NUAK1,
HP, SLCO1A2, IRAK2, TIAL1, UBXN2B, PDSS2, PFKFB1, DPM1, LOC106504189, MTSS2, SCN7A, BICC1, RPP25L, MIRLET7A-1, WNT9B, GAB2, NREP, LDLRAD1, EIF4G1, PBX2, TMEM63B, SLC2A3, RPL10A, CADM3, SAR1A,
STAT3, NHSL1, SLITRK5, XKR6, SLC35B1, MAVS, SORCS1, SLC8A1, SERPINF1, HERC4, IKZF4, PRMT2, PAPPA, PAX2, TARBP1, LRRC45, ASB6, APLP1, PDIA3, HELZ, F1S7L1_PIG, GBA1, LMBR1, SPAG9, AP5Z1,
LRRC3C, PPCS, MADD, LRCH3, DNAJB2, SLC6A8, NNAT, CLDN4, KHDC4, KDR, BMP2K, TMEM132B, FOXK2, POLDIP3, ssc-miR-2366, TRDMT1, FOXI2, ATG9B, MYO5C, FOXA2, P2RX5, SMARCA4, BCKDK, CARF, HSPA12A,
CABCOCO1, JCAD, ANGEL1, TUSC1, CDK9, ANXA2, CAMK1D, PUS1, SLCO3A1, CD2AP, CPA4, PARP16, NAA50, CFAP184, SHISAL1, MIR9-1, GJA1, ATF6, SLC26A5, REPS2, MXD4, PIGN, JPT2, SMO, MORN4,
GRIPAP1, PRRG2, RETREG1, VSTM2A, ACTN4, F1RW79_PIG, RBL1, SEC23IP, MBNL3, PIGB, GIGYF1, PRR14L, ZDHHC3, ACP2, SYT1, TEP1, SELENOF, TIMP2, COQ2, TMC7, SH3YL1, PPP1R2, BNIP3, LRRC27, DSPP,
F1RNR1_PIG, HNRNPDL, MSN, EIF3L, ALPK1, SUN2, KIF24, GGT7, ZFYVE1, PPAT, OR6K6, HOXA4, HIF1AN, ENGASE, YEATS2, LOC100524388, DYRK1A, FXYD2, SYNJ2BP, MIR130B, SMYD2, OR51F2, HOOK3, SYT17, ORMDL3,
ENTREP2, CD79A, OXA1L, PCDH15, F1RXJ3_PIG, GFUS, PXK, PHYHD1, HUWE1, GALNT9, DAB1, NBL1, KAT14, BRAF, THRB, CZIB, C1QA, GOLM1, NRIP2, CST3, MYL12A, COL6A2, SCART1, CHST15, LOC102164547,
RNF125, HDDC3, CTF1, ZBTB41, KLHL33, RAB30, SMNDC1, KNDC1, NPR1, HM13, VCL, WNT5B, LHFPL4, LOC100153719, INF2, UQCRC2, FAM13C, NCK2, ROCK1, HDGF, OTOS, NRP1, LCAT, OR4K17, GOSR2,
SLA-DRB1, SSB, VTI1A, WSB1, TIMM50, DMXL2, MMP7, OR4K2, SQLE, FNDC3A, SHTN1, FOXO1, TCF7L2, ZBTB44, FKBP14, SYTL2, CASS4, PRNP, WWP2, SCN5A, VSIR, ZCCHC17, ETV6, A1BG, RAB14,
RUFY4, CAPN15, GGT5, ABCB9, KARS1, ADGRB2, CFTR, ATP11B, ANXA5, SLC12A7, SLC7A7, CHI3L1, RPL34, NBR1, AP3M1, JADE2, FMR1, ACTC1, CCNDBP1, LOC100124654, HYI, ARMC1, THSD4, TTC3, PCMTD1,
TPR, LRP2, TRPC4AP, DDX50, C3orf18, GAL3ST1, TAF9B, TBXAS1, VTN, MEF2D, CCDC74B, EVI5L, SUSD6, UTS2, DPP10, LAS1L, IGFALS, ACTR2, RAB27B, DXO, LOC100623255, PLPP4, MID1, CHMP2A, PLOD3,
AOPEP, CSMD1, CCDC88C, TMEM239, TRIM15, TMEM175, ACADSB, TET1, DOCK1, CCDC33, LOC100158167, PPIA, TRIM66, RPS27, MYL9, ACSL3, SLC5A2, DENND1B, ZNF365, FOXO3, THRAP3, AFF4, SAMD4B, HMGA2, PPP1R9A,
CETN2, BTBD3, A0A5G2RBJ3_PIG, PTGES2, TMED2, LOC100520342, ZNF862, CADM2, TMEM139, IZUMO2, TAP1, FIP1L1, NISCH, LOC100156611, CLSTN1, LENG8, PDIK1L, IYD, WDR20, TCHHL1, ZNF831, SPG7, ATP5F1A, TMEM278, LOC100156664,
CCT8, DELE1, DCTN1, PIK3AP1, RAE1, TNFRSF1B, FHOD3, SLC45A1, OLIG1, VAPA, SLC8A2, WFDC2, CDK6, PPP4R2, PROX1, GRAMD4, ARCN1, NDUFA12, GAK, FXYD6, ENO4, NIT1, TREM1, ZRANB1, TOR3A,
RBAK, MAP2, RTCB, KCNMB1, MRTFA, TMED6, CUX2, SMIM11, SBNO2, TXNDC11, SP7, CHMP3, CPSF3, CPSF6, APLP2, NR1D2, UBN2, AKR1A1, SLC29A1, SMARCA5, ATP9A, ATP6V1A, FOXN4, NUDT4, SORBS2,
EPG5, PPA1, ZBTB16, IL1B, MEGF11, FNDC4, RAP1GAP, NSFL1C, NR4A3, RASAL2, PGAP3, CTNNB1, TTC33, ARHGEF12, SOST, GYPC, ABCC9, TRIP11, SLC2A10, FRYL, LOXL2, SRXN1, HIP1, HLCS, COG4,
LRR1, RPS2, LOC100518170, GFAP, RUBCN, EFS, MAP4K4, MMP24, BOC, STARD3, A0A5G2RGZ8_PIG, SEM1, CRISPLD2, IFRD1, CDKL5, FGF23, RAP1GAP2, AUP1, NXN, LANCL2, B4GALT1, VCP, OAS2, PPP1R3D, TRUB2,
PARP4, HACD2, EIF4EBP2, STK25, SLC18A2, GPC1, ADCY9, KRT18, RHNO1, SFTA2, EN2, ZNF346, PRKAR1A, LOC100152940, APCDD1L, CHP1, ATP5PO, LOC102165849, SCN4A, SLC60A1, ZBP1, GALNT10, CNOT8, COA4, BHLHE40,
ADD2, LOC100518301, ATOH8, GTF3C5, CSDE1, PITPNB, LYVE1, THAP3, NR2F2, F1RIK6_PIG, FYCO1, ATP6V0C, DCUN1D3, IGSF9, SH3BP5L, GHRHR, USP35, PTPRE, PACSIN1, LOC100517649, KCNJ2, ACP1, NT5E, FOXQ1, DHX37,
ADAMTS20, CENPW, ATN1, ADAM12, PDPN, DNAJC10, PPIF, FZD10, RGS5, HOMER2, AUH, LGALS8, DBT, SYNE1, TMEM192, CHRDL2, GOLPH3L, WBP1L, BRPF1, NRG3, DYNLT1, ANAPC11, SLC26A1, C16orf58, AZIN2,
AAMP, LOC100511937, POLR2G, NCOA3, LOC100517166, CACUL1, LOC102165928, HNRNPA2B1, MYEF2, A0A286ZUD7_PIG, F1RJ99_PIG, VPS4B, RBM47, PEX19, ANXA11, F1RWE6_PIG, CERS5, HSPB8, MANBAL, ATP2A3, MORF4L2, KCTD11, SGSM2, PHLDA1, RPS24,
PTAR1, VAPB, TNRC6A, SERINC3, KDM8, PPP1R12B, GRIFIN, ZFP36L2, AHI1, TTLL10, TIMP3, ZBTB7C, ANTXR1, TPCN1, TNFRSF12A, SSR4, DGKE, TTLL3, CDK5RAP2, GLUL, MYRIP, CITED2, KLHDC7A, CDK20, DLK2,
C1orf74, LRCH4, PPP1R10, HBB, TRAF5, OSBPL3, MBP, SPATS2, ORMDL2, UBE4B, MPDU1, PRSS22, FAM177B, ADGRB3, KAT6B, KIRREL1, DTD1, SLC35E4, TGFB2, ST6GAL1, CSF3, ARHGEF26, ATG2B, PKD2L1, RNF41,
PRKCA, ACAT2, CNRIP1, MIR874, ALDH18A1, IPO13, NOVA1, ASB1, HMOX1, BRINP2, LOC100524508, TAC4, BICRA, PHF2, SH3BP2, PRDX4, NDUFV2, HERC2, IDS, TMEM37, GLS, TEAD3, TFPT, GLI1, F1RI37_PIG,
DIS3L2, CYSRT1, BLTP3A, CHRD, EDA, A0A5G2QK97_PIG, CSDC2, PDCD6IP, FNDC3B, C1orf21, FBXW5, LRRC58, RUNX3, RFX3, ATF3, ST3GAL2, MRPL48, ZZEF1, MCFD2, NUCKS1, TMEM41A, EMG1, IKZF2, FDFT1, GLI2,
TCN2, TRIM47, FOXN3, YIPF3, GPM6B, SMARCA2, GATAD2B, SLC52A2, RUFY2, SLC2A4, SPAST, LIPM, ABCG2A, DDX28, CSGALNACT2, FGD1, LOC100154179, TXNRD1, MLLT10, LOC100152873, CCDC120, ANK2, A0A287B6B5_PIG, RING1, CFH,
RDH11, DEDD, SGPP2, SESN2, GUCA2B, KIFC3, MDH2, PFKFB2, CYTH1, LOC100524737, KLHDC7B, CNOT9, CASZ1, BHLHA9, RAD51AP1, COL1A2, NFS1, SEC22C, LUZP1, ALDH1L2, C5H22orf23, ZNF362, NFASC, TRPS1, CHDH,
LRRC20, DES, TTC31, MAX, LIX1L, KLHL14, FKBP10, SETD3, LOC110258722, KDM5C, PTPN14, STX5, GAMT, MGAT4C, UGT1A6, ANTXR2, GTPBP2, SLC37A4, TMEM268, PNISR, LRTM2, MIR34A, FBXO39, OAF, IGSF1,
ZNF618, KDM2A, LOC100522569, ISM2, PANK4, GRIA1, VASH1, CES3, MMD, SETDB2, PIANP, CELSR3, ACTR3B, UMPS, GLUD1, HSPD1, SERTAD2, ZNF565, RPS7, ZMYND11, NEXMIF, CAVIN2, TMEM167B, BNIP3L, TBL2,
CRACD, STOX2, MYPOP, NHS, FOXJ1, ALKBH6, RAB23, EEF1AKMT3, EIF1, ACSL4, ANAPC1, PARG, RASIP1, WIPF2, LOC110260678, KIFAP3, MRPS21, PABPC1, SBSN, INTS3, UBE3B, GRB10, SLC12A6, BACE2, SEC11C,
ATP6V0A2, BAIAP2, RC3H2, SAT1, TMEM191C, PDE8A, WDR4, A0A287B5Q2_PIG, FAM178B, DGKH, STX2, UST, WFDC3, NFE2L1, RSRC2, MOK, ACSM5, FCGBP, CLCN3, CNGA2, MTHFSD, TMEM214, DCHS1, DPP7, TMEM255A,
PCDH17, DPP6, ATP1B1, EEF2, ARHGEF40, HECTD1, MCM3AP, CFAP58, CA10, ASNSD1, LRRFIP2, TRPC1, RNF150, LOC100624650, ZNF428, ARPC1B, PRP4K, NID1, CDC42EP3, EDNRB, RTF2, MYBL1, SLC31A2, NUP85, IGF1,
SMAP2, ANK1, PPT1, REG4, IGFBP4, RPL14, KLF5, TARBP2, EPS15, MT-2B, NTRK3, MDH1, LOC100157955, BTRC, SLC10A3, WDR86, EP400, PCNX1, RNF13, C6H19orf33, RAC2, DENND11, DAZAP2, LOXL4, MAML3,
LOC100152712, MRPL17, PPM1A, LOC100515784, MLXIP, NES, KLHL22, NRROS, HSP90AB1, TNKS2, TMCC2, LOC110257935, PLA2G3, AIFM2, LOC100158011, TRERF1, DCTD, PIK3R5, RCOR1, HVCN1, MIR100, ADGRL2, DLGAP2, CD1D, CSPG4,
PDGFC, LAMA2-2, TM9SF2, C9orf131, LOC100519506, NR2C2, P4HA1, ANXA4, YBX2, LGALSL, UPF3B, SRSF4, LOC100522225, SRI, DYNC1LI2, RAB11FIP4, CDK19, SGPL1, ADORA2A, SNTB1, CISD3, CBL, MIR149, MBTD1, KRT75,
LOC100521688, LRSAM1, RNF146, LOC100514986, PTPN4, IFNA1, UBA1, P4HA3, TSKU, PERP, BCL6B, NUP214, MAMDC4, LOC100512210, SPATA3, LOC100152536, PPP1R13L, TPD52, REXO1, MARVELD3, GPAT3, WDTC1, CPA2, RAPH1, DUSP18,
MED13L, C2orf72, NCOA6, KDM5A, EIF3H, SHQ1, LOC100525471, PRRC2A, CLDN10, I3L9Z6_PIG, NUDT7, EIF4E3, SLC29A3, LOC100736710, ATRAID, AMOT, AP3S2, POLR2M, TNKS, FAM102A, MRPL49, CCSAP, LOC100154128, NKX6-1, RIN3,
COL22A1, DUOX2, SCMH1, NOVA2, ZFP64, ENTREP3, MFSD6, HIC2, A0A5G2R6Z1_PIG, SYT13, MYH1, ZNF207, EXOC1, ZXDC, NAV3, FUT9, LOC100518330, KCTD17, DEGS1, UBXN1, GLCCI1, CWF19L1, TM4SF20, H3-3A, TCEANC,
PNRC2, LOC110259104, RAPGEF1, ARHGAP5, SNX19, WFDC5, CTSH, MSL3, PRSS36, RGS10, F1RHI4_PIG, ATP5ME, ENHO, KIF21B, ITM2B, BACE1, TTC13, ANAPC4, ABCB7, RPUSD3, PSMA4, LOC100515044, FBRSL1, A0A287BHN8_PIG, SDK1,
ATP5MC3, SLC30A8, TPPP, HTRA1, EPAS1, TBC1D5, SCFD2, RET, BRI3BP, DEPDC5, PINX1, ZBTB47, MAN1A2, SEC24D, NXF1, RGP1, TOM1L1, PRUNE2, CNTLN, GZMM, LOC100620277, RFX7, PRKG1, EMC10, NKTR,
AKAP7, CYP2J34, EGFR, KCNQ4, MARF1, SLC30A3, C2orf73, OGT, ZNF606, ALDH16A1, APEX1, PRR30, FAM20B, CTCFL, TADA2B, SLC22A17, GP1BB, RHOU, SMPD4, WNT4, GPR75, MYO18B, PRKD3, A0A5G2R0J5_PIG, TOP2A,
CHD6, VWA5B2, RGMA, ITPK1, GLIS3, ISG12(A), PCOLCE, NCS1, SHISA9, CNOT3, CPXM2, FOXP4, SEMA5A, SDC3, SLC44A4, CHIC1, LOC100513346, ssc-miR-296-5p, NCK1, FRMD6, MTMR2, DKK2, ASXL2, MPPE1, TEAD4,
P2RX6, ADRB1, LOC100153205, IFIT5, DIAPH3, SELENON, FHL1, HMX3, SOHLH1, HPS5, TNS2, B4GALT5, SCARA3, COL18A1, EIF6, SORCS3, SKIC2, ABHD13, HENMT1, AGPAT5, GPRIN1, HHAT, CNPY2, CYP3A22, LAMC1,
RELN, GABBR1, EHMT2, CEP85, RPL6, PRSS23, EPB41, FRMD4A, DEPP1, BSG, BAZ2B, FBN1, PFN2, RIC3, POPDC2, ARSA, AARS1, ADAMTS9, NPRL3, SERBP1, ZFAND2B, ERC1, PLA2R1, FAM120C, IFT52,
ADGRD1, KATNAL1, SH3GLB1, PTPN11, KCTD5, DIAPH2, CSTB, FICD, SCRN2, ATG7, CERS2, HMBOX1, TRMT9B, PIGC, PTGES, CCDC186, GALP, LZTS2, ARMCX3, RBM6, PRKAB2, CAPN3, PRR15, SCAI, MARCKS,
RCC2, SEMA4D, CITED1, GPR155, SPAG5, LOC100737069, TTC24, OSTF1, FGD3, EPHB2, NRM, LOC110259162, RPL7, POGZ, SERINC2, DDR2, SEC24B, TAX1BP1, SCN8A, MIR326, KCNJ8, TSFM, DYRK1B, OR10Z1, FBXW4,
ADGRG1, FOXP3, OLFM1, WAC, SH3PXD2B, MAP3K9, TCEAL4, STMN2, ZDHHC16, EDF1, SLC49A4, SPI1, WDR25, CIDEB, A1CF, EPHB3, EMSY, RAMP2, EYA3, ENOPH1, CCDC102A, APOA1, RPS23, UROS, IL6ST,
TULP4, POU3F4, SARS1, GRAMD1A, MFNG, ZNF142, ZBTB38, RANGAP1, RRP1B, MGRN1, VENTX, GNG2, PTEN, PIGA, CCNY, TM2D2, LARP4B, ALKBH5, NICN1, POU6F1, ULK1, NT5DC1, MAN1A1, HAND2, LRRC8A,
METTL25, ZEB2, NEDD1, UBE4A, ACVR1B, PSME3, ERFE, KIF1B, ESRRG, ANKS3, LOC100523076, FARSB, ARHGAP35, ENTPD4, CCDC43, SRP72, NHLH2, XKR4, LOC100156119, SYT12, MECOM, ERMAP, FAM89A, SRSF1, TUSC3,
SLC3A1, FAXDC2, CNTF, A0A287AW63_PIG, NR1D1, SETD2, DAAM2, RPS6KB1, GPR107, FRMD8, ssc-miR-139-5p, ST7L, A0A286ZW56_PIG, EMCN, SCO2, MAL2, SUPT20H, A0A5G2QQM5_PIG, MIR187, LIG3, MLEC, PRRG1, LOC100513800, SDHA, SPRED3,
I3LA07_PIG, LMAN1, WIPF1, FBXL4, POM121C, CFAP70, DIP2C, SIK3, CLDN5, MEAF6, PHRF1, PSMB4, NFKBIL1, TXNDC15, LOC110259001, LOC100523913, LOC100127131, LOC100624131, NAT8, MNAT1, RAB10, LMNB2, MEOX1, PDGFRA, CYP21A1,
NAA10, EMP2, PPP3CA, BTBD7, HS2ST1, GABARAP, CALY, HNF4A, MPZL1, COQ4, SZT2, SNX27, IVL, GOLIM4, AKAP13, BAIAP2L2, CTIF, RNF26, ITGB2, NAGA, BCL11A, ARRB1, PCYOX1L, DAAM1, ABCF3,
SRC, PRAP1, EYA1, BLOC1S2, ERCC3, ZMYM3, PCNX4, MORC2, AMD1, ZFP14, SSBP4, BLNK, TRPC4, SLC25A38, COX7C, LOC100157785, GPT2, TENM1, SQOR, NFIB, GANAB, PPP1R12C, DOLPP1, RAB11A, BASP1,
SLC19A1, OFD1, TGFBR2, H2AC12, IGFBP6, GALR3, LRRC47, CDH6, ZNRF3, WBP1, ARHGAP32, MGMT, SLC66A2, SLK, GPX4, DCUN1D5, BTAF1, MYOF, PI4KA, PRKD1, VARS2, AP2M1, ADAMTS10, LOC102165761, SLC24A2,
KIF7, ALG3, USP15, DLG5, SLC1A5, STX16-NPEPL1, IRF3, MTR, NIBAN1, NACA, LYST, PHF20L1, CCAR1, CLUH, ASPHD2, NPAS2, HEYL, F1STV2_PIG, SARM1, MCCD1, DENND1A, ISG15, TACC1, SFRP1, TMEM41B,
GTPBP4, NUCB2, COG6, LRRTM3, COL5A2, PPP2R1A, SLC71A1, MED9, LPIN3, CDC27, PDXK, LCLAT1, ARK2C, KCP, PRDM1, EIF5A, DPAGT1, PBXIP1, FLNB, POPDC3, MIR181B-2, ANXA8, ATP6V0E1, GUCY1B1, CCDC24,
FIGLA, TESK1, H2AZ1, TENT5C, A0A5G2QCF0_PIG, CD84, PPP1CC, PRND, MAML2, PLEKHF1, RP1L1, DISP1, ACLY, F1SDC8_PIG, FAIM2, SPINK4, LOC100525318, CDKN2A, PTDSS1, KDM4C, KIF3C, LOC100513011, RBBP5, UXS1, TBC1D30,
FAM117A, LTBP1, TNFRSF18, REXO2, AKTIP, CLMN, ATXN2, PPP2R2C, DNAJB9, NEMP2, EFHD1, IRAK3, NCOA1, NOL6, KCNG1, CD83, F1SF13_PIG, NT5C2, MNX1, NAA15, ENTPD5, ABTB1, HSD17B1, DCAKD, RGS6,
SLC35B4, MBD5, FZD5, MIR27A, SDC4, LOC100153913, PLAGL1, DDX54, AMELX, XBP1, FCN1, EXOC4, ADGB, PWWP3B, PPM1F, DTNB, FBXO33, CRTC3, NDUFS2, AOC1, PITPNM2, ssc-miR-365-3p, ZAN, ZNF648, SPCS2,
EFR3B, LOC110258855, CHGA, PTPRG, SLC38A10, ANKRD10, U2SURP, CRIM1, CIITA, LOC100520042, CD3G, CPEB4, PDIA6, GRIA3, TRAPPC6B, ANKRD16, RPS8, RXRB, ARFGEF3, OR51E2, B4GALT2, FAM13A, LOC100512945, ATP11C, CFAP65,
LOC100515042, BAG2, PPIL2, MIR214, SOX17, LAMC3, BRD4, SYNPO2L, ARSL, LOC100624648, RUVBL1, PEX5, CEP192, TNN, FMN2, I3LKY7_PIG, P3H3, WNT7A, POU2F1, CYBB, INSIG1, INVS, HDAC4, SNAP91, RRAS,
ATE1, RAB26, PSD, HS6ST1, F1RXG7_PIG, UBXN7, FUNDC2, KY, LOC100512976, LPAR4, FCSK, MMS19, RNF152, SLA-11, CYP4A24, CLDN18, KLHL9, CPEB3, ITPA, KRTCAP3, ZNF7, FOXB1, PARD3B, CDKN2B, TOMM20L,
FGD4, DNHD1, MKLN1, COX15, FOXE3, ZNF689, MIR7-2, SYN2, OR11H7, ZFP36L1, PAFAH1B2, CDCP1, SET, ECI2, RNF144A, GSTCD, ZMYND8, SNRK, RHBDD2, SH2B3, LOC100521140, TSC22D1, LOC100154979, CLDN3, DNMT3B,
FCER1G, IKBKE, CD164, ADCK5, SSR3, SMYD1, DAD1, FXYD3, CCDC127, IL17RD, PRPF6, TC2N, GORASP1, DCTPP1, CD72, LOC100156740, IGFBP2, CMIP, TRPC3, SEC31A, ZNF385A, MRPS26, ZDHHC14, PPM1L, TGFBRAP1,
SRCIN1, NCLN, RSF1, MTDH, PLPP1, NUP205, HLA-DRA, PIK3IP1, IL18BP, ALDH1L1, PTPN1, MYO10, DPP4, AK2, PFKFB3, GRAMD2A, WHR1, ARPC5L, TAFA3, GMPPA, CYB5B, ALDH6A1, WRN, SRM, DOK1,
ARHGEF17, FMNL2, ASPNAT, PRMT5, LOC100627167, CCNT2, GAB1, ITGA3, NRSN2, LOC110258642, DESI1, SLC38A12, CSNK1G2, DAB2IP, GRIN2C, CELF2, SETBP1, STAU2, INPP4A, PTH1R, MITF, CRELD2, SMARCD1, HOPX, NKRF,
TGM3, ARHGEF2, CHST3, DEF8, MAP3K12, SRPK1, PAK6, KRAS, NGEF, SNX5, MPZL3, MATN4, NEDD4L, ZNF276, RALY, ROM1, DCAF17, LOC100524144, EIF4G3, SPECC1L, ETFB, WDR87, BMP5, UTP23, ACOX3,
OR51C1P, LOC100519473, PODXL, LOC100154723, ARL15, NDUFV3, PXMP4, DDHD2, ARF1, MESP1, NCAM1, SLC25A47, LAMB1, AGFG1, SHOX2, DHX16, AAR2, RPAP2, MED12L, FRS2, PCSK1N, ATXN1, OSMR, RNF149, THBS1,
COPG2, FRRS1, RPL39, F1S6W1_PIG, ARMCX2, KRT8, CDAN1, ATP5IF1, PSAP, MYO5A, A0A5G2QED1_PIG, SOS2, FRY, ZNF511, NUBP1, ELOA, MAFF, NKAPD1, LZTS1, CLCF1, CARD10, IVD, DDIT3, HADH, ITIH5,
HIPK1, FH, MESD, HDAC6, KIAA1671, SALL2, AHCYL1, A0A5G2QBT0_PIG, KLF4, KIDINS220, CBFA2T2, TUB, LHFPL1, MCM8, FPGS, POU6F2, WSB2, SLC2A7, C8orf82, NASP, DUSP13B, LOC100516511, DBNDD2, SNX20, ZNF652,
FURIN, DLAT, WDR59, HR, OMA1, ATG5, LOC100157508, LDLRAD2, NSD2, POLR1D, CMPK1, SPTB, CUL1, PTPRK, RNF224, COPG1, GRK3, SMTN, DAB2, TPM2, MAGOHB, FGD6, NAA25, ARG2, NAV1,
EMC4, SLA-DMA, C1orf210, CENATAC, LOC100622415, WDR82, AVEN, LIMD1, XIRP2, SH3RF1, ZNF18, SEPTIN5, RPL12, GARRE1, EXTL3, TATDN2, ABCB8, TG, RPP40, VPS36, CCHCR1, SLC2A8, FAM53B, TP23, CDPF1,
MED13, POLR2F, BCLAF1, RAI14, ALOX5, PKM, TMCC3, NMNAT2, ZNF445, RPS5, NOP53, TBC1D23, GFRA1, PTPN7, AHCTF1, RSC1A1, GGA1, CYTH2, PTPRA, IL17RC, SLC38A9, PI4K2A, PHGDH, SLC7A9, PSENEN,
DNAJA4, DLEU7, ELAC1, ATF4, COX5B, BCR, IGF2BP1, SRSF6, ARNT, NR5A1, PCIF1, MKKS, TPST1, ZFPM2, GATA3, ZNF467, HAS1, SPMI, IL17B, SOBP, NPPC, PLEC, LOC100736607, KLF13, IQSEC3,
RPL32, CCDC137, DICER1, PLCB1, TMEM135, PAPSS2, TMEM47, EIF3K, TTC7A, ITGA5, ALS2, SLC15A2, LOC100155823, HNRNPL, CACNA2D2, KPTN, SYNDIG1, GTF2IRD1, GPAM, PARM1, SLC25A37, ANKRD22, SSR1, NOL12, GNA12,
NKX2-1, EWSR1, HNF1B, PTPN5, MAPK10, CENPI, PRSS16, NLRC5, SYTL5, PLEKHM1, PLXNC1, CCL5, CRNN, SPRY1, EPHA4, H2AC20, NFYB, MYADM, MAPKAPK5, PCK2, BRICD5, TAF1, ITGB5, APOBEC3B, F1RXJ8_PIG,
SLC10A7, EPHA7, LOC102165149, KAT6A, SZRD1, SLC43A2, MARK4, MON1A, MICU2, USP30, WWP1, DIO2, PTCRA, ZGPAT, CD99L2, RNF10, KMO, ODR4, MTHFD2L, ABCA5, PITX3, DCAF7, CRYZ, SUPV3L1, COL4A4,
ARRB2, CSF3R, NUP210, THAP4, CYLD, LOC100622424, SLC13A4, RNF5, ABHD2, LAPTM4B, SLC17A5, SLC31A1, CAVIN3, GARIN5A, RPN1, PSKH1, ssc-miR-455-3p, LHFPL7, NRBP1, ELN, SEC61A1, POLR3GL, FBXO11, COL13A1, RIPPLY1,
RAB19, PSMB6, ARF3, SLC35G1, MYH14, MEF2A, RTN4RL1, BIN1, ACP5, LOC100520313, CEBPA, USP9X, PRSS56, SLC30A1, IFT46, IST1, NIF3L1, NIPSNAP3A, MYH11, TMEM160, KLHL24, SF3A1, SUZ12, NMUR1, SMAD4,
APBB2, STRA8, LOC100736743, MGLL, MICAL3, NPEPL1, S100A11, RETREG2, C2CD2, FBXO6, INPP5J, YIPF1, CAMK2G, ECPAS, EDAR, CDH22, AHCYL2, ATP13A3, KDM4A, CMBL, DGKD, CREBBP, SNRNP40, OAS1, MIR342,
FYN, FADS6, TRAK2, TEK, CNTNAP5, B3GALNT2, VAMP1, ATAD1, DGCR2, LOC100152710, ADORA1, PDIA4, COL8A1, BHLHA15, CUL3, RAN, PRRT1, ACTR1B, AASDH, PTPRS, CHRDL1, MAOA, LOC100154323, OLA1, MECP2,
SFI1, BAG5, SLC16A5, KIF13B, MBD2, ARPC1A, CAP1, WNK2, RTL6, TCF21, TNFAIP3, C14H12orf43, TET2, CD47, ACY1, TAS2R9, ZMYM2, IRAG1, IFNGR1, DGKZ, PABPN1L, ATRN, TSLIG3A, MAU2, PGM2L1,
ME3, CHN2, DTNA, NUP62, GAP43, GZMB, BRCA1, PRKAR1B, SLC50A1, CDC7, CHCHD2, NUMA1, TSC22D2, CAPN5, TSPYL2, GPR173, COMMD4, FANK1, ZRANB2, CP, TAOK2, NHERF1, PUM2, TMEM131, HRH4,
ACTR1A, BCL11B, MIR210, LRATD2, LOC100628183, MRPL39, COL3A1, CTSC, HNF1A, PLBD2, NDUFS7, EIF5, NDUFB8, LOC100626318, ILK, GID8, HIRA, PPP6C, PCSK5, ssc-miR-769-3p, ARHGAP36, TLR2, NHERF2, RPL24, PRKCI,
WWOX, SHANK1, RAD23B, NDFIP2, DPF1, TMEFF2, TRA2A, MAGED1, CD2, TBX19, TLE4, FAM76A, GPSM3, PHETA1, K7GRN6_PIG, KCNN3, PTP4A1, PELI2, GHITM, TLR5, SYNGR3, VSIG4, SULT4A1, DIPK2B, HACL1,
COX7A1, CREBRF, BZW1, FZD4, ITSN2, HDAC1, TSPYL1, FARP1, CLEC3B, CPEB2, ANKRD6, ATP8A1, ITIH4, LRRC32, PLEKHM3, TKTL2, SUMO2, UBE3C, CCN2, LIMK1, EPRS1, CDK10, ITGBL1, SP1, SLC40A1,
PDCD4, PLPP2, VAMP7, MIR124A-2, HDAC7, TAF2, SLC8B1, ANOS1-2, DLG1, SPOCK3, SPATS2L, AWAT2, SLC30A9, SLC2A12, SREBF2, COPZ1, ZNF70, NME1, RNASET2, RBM26, TANGO2, GPR183, PAH, INPPL1, DYNC1I1,
SEC63, SFRP2, SFXN3, CNTN4, F11R, CCNL2, RAB15, ITPR2, A0A5G2QZ01_PIG, RAB40B, PDE3A, ZC3H7A, ENPP1, TYROBP, GSK3B, RASGEF1A, DIMT1, SPP1, NOTCH4, KAT7, FHIP2A, LOC100624152, PDCD1LG2, HCFC1R1, BABAM2,
PLEKHA6, APMAP, LOC100737816, CTNND2, CPE, INO80, CHAC1, MAPKBP1, EXD3, LUM, GOT2, UNC80, PTPRJ, IL4R, RUNX1T1, MED12, PAK2, CCKBR, LRCH1, RCOR3, SCARB1, CTDSPL, PABPC4, WWTR1, EIF4A3,
PGAM2, MIR503, MTUS1, I3LAX9_PIG, STAG3, TRAM2, TNRC18, ACVR2B, ARL6IP6, ERLIN2, TM9SF4, APOA4, NCBP1, GORASP2, MIR504, DYNLRB1, UBE2H, ATP1A1, PNOC, SST, OPRK1, BABAM1, CRYBB3, CYB561, CHODL,
UBE2J1, LSM2, CPT1B, KCMF1, LOC100517900, PTPRU, MTARC2, NAXE, DPEP1, AMT, CNPY3, FCN2, RANBP1, TRIM8, RBPJ, MPHOSPH9, AFDN, HGSNAT, DESI2, PAQR6, LRIG1, DMRTB1, SUSD3, ADCY1, ROMO1,
TSC1, GPCPD1, CAPN2, FOXJ3, GLB1L, CCNI, SARAF, KRT15, RB1CC1, LOC102158693, RASSF8, ADCYAP1R1, SPINK1, GLT8D1, CRHR1, PLXNB3, YPEL1, CLTC, TCAP, EPB41L1, F1S975_PIG, NELFCD, TRIM26, BSCL2, RGS16,
POLR3A, HECA, LUC7L3, RNFT2, SCARF2, EXOSC6, RNF11, LAMP2, BRD7, MBNL1, SLC45A4, SNU13, F8A1, CRTAC1, AKAP12, PLAAT3, GGCX, LDLRAP1, OBSL1, BRD2, PGLYRP1, NGB, K7GKB8_PIG, VSIG10, MAPK1IP1L,
FUBP1, LRP6, RHBDD3, GNB2, SLC12A9, LPIN1, DLL1, KIFBP, SLC41A1, SERPINA3-2, RAB11FIP5, DACT2, CA2, WBP11, SUCO, ANKFY1, SIRT7, GPD1L, BCL2L1, GRN, DKC1, ITM2C, MTHFR, LOC100518052, NANOS1,
VSTM4, PAQR4, MIEF1, DYNLL1, ASAP2, PITX2, MRPS15, PTGER3, MED14, LOC100512549, NAALADL2, ATL1, CCL24, SCNN1D, CHEK1, EMP3, SNX1, PACS1, ATF7IP, COMT, PATZ1, TRIOBP, NUDT17, ASNS, KIF16B,
IDH3B, EIF4EBP1, PEX1, UGGT1, LOC100513863, KDM6A, AGO1, BOK, SENP3, VDR, CLK2, AGPAT1, N4BP1, BCL7B, HERC1, ANKRD34C, XK, KIF21A, STRIP2, LRPAP1, COPZ2, IGSF3, NRXN2, CAPZB, MTCH1,
DTNBP1, SSH1, NME4, CRKL, LOC100152878, HIF1A, DLGAP4, ABTB3, GPR37L1, PTRH1, PPIL4, CEP164, KLHL28, GUCY1A1, F1RF63_PIG, DYNC2H1, FXR1, PRKAG1, ZDHHC9, ANKRD50, AGO4, ASCC3, TWF2, CWC25, ZBTB20,
PDCD11, SENP1, GTF3C4, ZBTB22, MSI1, LOC110258087, NIBAN2, COLEC10, ART1, NF1, ATRX, PSPC1, DCAF1, GARS1, LOC100737988, GNA13, H1-3, RBL2, SH3D19, ARFGEF2, NCOA2, TUBB, RBM23, LOC110258581, PKN2,
ANKLE2, LOC100524156, LSMEM2, LOC100512174, ESPNL, SLC39A14, KLHDC8A, K7GNK3_PIG, OLF42-3, LIPE, APBB1, NAPG, TRIM23, TLR4, CENPM, BCAT1, ASPDH, AHCY, CNN3, ZFYVE21, SIDT1, BPIFA1, PEX6, RELT, VAX1,
GAPDH, RANBP10, PSMD7, FKBP15, PHACTR3, PCSK4, COG7, RBM38, ZNF518B, CSF2RB, OGFOD2, EBF3, REG3G, SLC9A8, KREMEN1, PPP1CB, CLEC19A, VGLL3, QKI, CCM2, RACK1, ABAT, MKNK1, TNS3, SPINT2,
UBXN4, AURKB, SMG7, MMAB, OR6V1, UBB, SRRT, EBF1, DECR2, QDPR, ACADVL, ESD, PDZD8, BBC3, CD86, F1RJS7_PIG, LOC100151922, TUBB1, ZMAT5, NTF4, SLC45A3, ARAF, AKAP17B, TFCP2L1, XRCC3,
TLR8, SCNN1A, NIPAL4, CHGB, CLDN17, ORAI3, SIDT2, RC3H1, POFUT4, STK35, CD276, FCGR2B, TMX3, PLPP3, ZYX, KLF12, NPSR1, ZCCHC24, TP53I13, ASAH2, CLPB, MSX1, SYNCRIP, ACTA2, FOLR2,
JPH4, CCN5, THRA, MOB1B, SSH3, LOC100524431, TMEM231, RNF222, PIP4K2A, PTH2, MRTFB, PHYHIPL, HACE1, ATP6V1G2, MDFI, STRN, AVPI1, KDM1A, ADO, MBD6, A0A287BDN8_PIG, ZDHHC6, CISH, STX17, C1orf53,
CHPF, NACC1, MACF1, KCNK17, LRRC15, TRADD, MAP3K21, F1SUX2_PIG, TIMCC, NUDT21, B4GALNT2, EXOC2, ARF5, POT1, CRB2, XRN1, C2, NDUFA3, EPC1, GPAT4, TNFSF12, SND1, SFXN5, THOC2, SNORC,
LOC100517771, RBMS2, FOXO4, SUPT4H1, A0A5G2RFA1_PIG, KCNJ11, HIPK4, APOD, MAZ, MAPRE1, STEAP1, LTA4H, HSF2BP, ANKRD17, CHURC1, DMAP1, LOC100525053, TOX3, EPHA5, STK36, CYP2D6, RAB22A, MINK1, ECM1, PLCH2,
GFRA4, ZNF541, RPRD2, GUCY2D, FBXO17, TRAF1, KRT25, CLDN1, MAMLD1, NRIP1, HPS1, ERGIC1, SDSL, MED28, CHST2, FXYD5, TOMM34, GLTP, TTYH3, BICDL1, CELSR1, AFF2, MIR99B, NTNG1, CFLAR,
PAFAH1B1, MCAT, UBFD1, C5orf51, RILPL1, ASCC2, IQSEC1, KCNU1, VIM, HSPA8, KCNN4, SYBU, NFE2L2, GRP, CSRNP3, HDAC9, HCN3, SMAD3, PGAM5, CCT8L2, MIMS2, ARHGAP39, RDX, CHAD, PPP1R12A,
SLC41A3, KLF6, SCML1, NOM1, ENAH, TNNI1, MTCP1, SAP30BP, ADGRL1, PARVA, CTNNA2, F1RNZ2_PIG, UHMK1, TMTC1, NPW, LBP, GDAP1L1, SACK1A, TRAM1, C1QTNF1, GPR180, OR10S1, LOC396787, ERI3, GANC,
TXNRD2, CPN1, FITM2, CCDC6, SIGIRR, GABRQ, TANC2, IGF1R, ACSS1, NELFE, TRMT10B, NCAPG2, LIFR, TTLL1, HACD3, RAB36, UBALD2, CCDC50, ADAMTSL3, TRMT112, MIR505, GAS7, MEOX2, KIAA0930, MCM2,
CREB3L2, NR1I2, TAB2, QTMAN, CCL17, PPM1B, GRM7, LOC100739499, VIL1, PGAP1, ABCG5, SELL, SLC16A12, ERO1B, FBXO28, QRFP, PANK2, TCAF1, FAM78A, NGFR, PHF19, ANKRD60, LOC100156766, SNX29, TTYH2,
SAG, HAS2, RBCK1, SFMBT2, ARNT2, ATP5F1B, MIR133B, DCTN4, ARMH3, ITPKC, INO80D, LOC110255374, LOC100738739, ZMAT2, ATP4B, SLC11A1, PCK1, ssc-miR-1249, SIM1, UPTI, RFWD3, TMED8, AIMP1, MGA, CNPPD1,
LOC100153093, LMO3, GRIK3, LRRN4, PRCP, GLYCTK, C14H22orf15, NOP58, SNW1, MAPKAPK3, PLS3, MDC1, GATA5, CHD8, MEX3A, IL17D, SPRED1, ITGA10, AUTS2, FBP1, R3HDM2, DRAXIN, LOC100515551, SCAPER, THEMIS2,
SIGLEC5, SRPRB, KLHDC3, PAFAH2, CDK18, PAK1, DISP3, ILDR1, CXCL12, RNF2, DCP1A, TAF15, ABCB6, EGF, HEPACAM2, MROH1, LMF1, THSD7A, SF3B3, CNOT1, PPARGC1A, PCBP4, ANKRD12, LDHB, LOC100513868,
PLIN3, AGPS, PRELP, GGA3, LTA, SLC25A3, ASS1, SPNS2, PRPF8, MAPRE2, LOC100153240, UNK, DENND2D, CTBS, EIF4A1, SLC6A17, UBTD1, RADIL, MAP3K7, SKOR2, PRRC2C, MST1R, MMUT, WDR31, LIMA1,
VIPR1, BMP6, CACNG4, SLC39A9, MYBL2, WDR43, HPSE, ADAD1, RIGI, HSD11B1, STXBP3, PCGF2, EPHX1, CRAMP1, TRIM9, PIF1, MIR105-2, ELAVL3, PI16, NCKAP5L, SSTR1, GOSR1, PKP1, TEX264, MIR935,
CORO2B, KCNQ5, YBX1, FBXW11, PLXNA1, AHSG, FRAS1, MAGEB18, IARS1, BACH2, ELP3, ETS1, ORC4, ABHD12, PTPN13, PRLR, MTMR7, F1S4M2_PIG, ARID5B, SLC25A44, ATP2B3, PLP2, RAB9A, CPNE1, FOXN2,
SPOCK2, CABIN1, GNAZ, SORT1, CLEC7A, BTBD17, KANSL3, TCF25, MOSPD1, ZNF398, ADGRE5, CNNM2, MAP3K3, MMP15, LOC100525476, FAM204A, UPK2, SULF2, CTNS, PLIN1, OSCAR, IGFBP7, DOCK8, LOC100513415, CCSER2,
ELAPOR1, LOC100514860, BCL9L, TMSB10, SLC9A1, MIR192, PNRC1, VEZT, ACACA, IBTK, EPHX2, A0A286ZS34_PIG, MIR218-1, TMEM259, ATXN7, SLC7A8, BBX, ACTG1, COL9A2, NCAPD2, TAOK1, LOC100154757, MEGF9, SCLY, PARVG,
CACNG8, A0A287B6P1_PIG, ZFAND3, NTN5, IPO5, SYNGR1, DNM3, LOC100515166, OXSR1, KIT, SUCLG1, ZMIZ2, EHHADH, CA11, DAGLA, SORBS1, TUT4, ECHDC2, CCDC69, IL34, SVIL, OSTC, CCRL2, TFB1M, LHX2,
CPLX1, SSTR5, STAM2, GFPT1, ARL6IP1, SP6, RHPN2, MTMR3, TP53INP1, CNIH4, RNLS, KCNMA1, CUEDC2, CYBRD1, PKHD1, AP1G1, LACC1, SORCS2, PDE1C, PHETA2, PROK1, POU2AF1, SELENOP, LOC100154042, NIM1K

Identifier: BTO:0000988
Parent terms: is a digestive gland; is a viscus
